Organism: Mus musculus
Source: MSigDB 2026.2.Mm, GO biological process

Members (10):
Cibar1, Coro1c, Dnajc13, Dnm2, Micall2, Opa1, Sh3gl2, Snx1, Snx5, Tmcc1

Set: GOBP_MEMBRANE_TUBULATION
membrane tubulation
Exact source: GO:0097749
